hypoparathyroidism-deafness-renal disease syndrome
Xenopus tropicalis, Alliance of Genome Resources disease annotations

A chromosomal deletion syndrome that is characterized by autosomal dominant inheritance of hypoparathyroidism, sensorineural deafness and progressive renal failure and that has material basis in chromosome deletion that results in haploinsufficiency of the GATA3 gene on chromosome 10p14.

Identifier: DOID:0060878
Synonyms: Barakat syndrome; GATA3-RELATED CONDITION; HDR; HDRS; HDR syndrome; hypoparathyroidism, sensorineural deafness, and renal disease
Parent terms: is a chromosomal deletion syndrome; is a sensorineural hearing loss; is a hypoparathyroidism; is a nephrosis
Evidence codes: IEA electronic annotation

Associated genes (1):
- gata3 (GATA binding protein 3): implicated via orthology, IEA based on GATA3 (Hsa), Gata3 (Mmu)
